slit diaphragm assembly
Bos taurus, Gene Ontology annotations

The aggregation, arrangement and bonding together of a set of components to form a slit diaphragm, specialized cell-cell junction found between the interdigitating foot processes of the glomerular epithelium (the podocytes) in the vertebrate kidney, which is adapted for facilitating glomerular filtration.

Identifier: GO:0036060
Parent terms: is a filtration diaphragm assembly
Aspect: biological process
Evidence codes: IEA electronic annotation

Genes annotated directly (2):
- NPHS1 (NPHS1 adhesion molecule, nephrin): involved in, IEA
- PTPRO (protein tyrosine phosphatase receptor type O): involved in, IEA
